Kinase: LATS1 (large tumor suppressor kinase 1)
Species: Homo sapiens
Database: KEA3, PIPs library
Content: binding partners predicted by PIPs

Interacting proteins (36):
- SYK (spleen associated tyrosine kinase)
- TP53 (tumor protein p53)
- KIF1B (kinesin family member 1B)
- BCAR1 (BCAR1 scaffold protein, Cas family member)
- STAT5A (signal transducer and activator of transcription 5A)
- IRS4 (insulin receptor substrate 4)
- PDGFRA (platelet derived growth factor receptor alpha)
- FHOD1 (formin homology 2 domain containing 1)
- HGS (hepatocyte growth factor-regulated tyrosine kinase substrate)
- CFL2 (cofilin 2)
- PTPN13 (protein tyrosine phosphatase non-receptor type 13)
- TRA2B (transformer 2 beta homolog)
- WAS (WASP actin nucleation promoting factor)
- TYK2 (tyrosine kinase 2)
- DPF2 (double PHD fingers 2)
- AGTPBP1 (ATP/GTP binding carboxypeptidase 1)
- WIPF1 (WAS/WASL interacting protein family member 1)
- RIN3 (Ras and Rab interactor 3)
- KCTD1 (potassium channel tetramerization domain containing 1)
- BRD3 (bromodomain containing 3)
- EIF2S2 (eukaryotic translation initiation factor 2 subunit beta)
- EIF5B (eukaryotic translation initiation factor 5B)
- COTL1 (coactosin like F-actin binding protein 1)
- PLAUR (plasminogen activator, urokinase receptor)
- CASP3 (caspase 3)
- CHD4 (chromodomain helicase DNA binding protein 4)
- STK4 (serine/threonine kinase 4)
- RASGRF1 (Ras protein specific guanine nucleotide releasing factor 1)
- INSR (insulin receptor)
- H1-2 (H1.2 linker histone, cluster member)
- MATK (megakaryocyte-associated tyrosine kinase)
- TRAP1 (TNF receptor associated protein 1)
- SOCS3 (suppressor of cytokine signaling 3)
- EML4 (EMAP like 4)
- KIT (KIT proto-oncogene, receptor tyrosine kinase)
- RAB5B (RAB5B, member RAS oncogene family)
